ZNF410 human tf ARCHS4 coexpression
Homo sapiens, Enrichr library ARCHS4 TFs Coexp

Set type: genes whose expression correlates most with the named gene across public RNA-seq samples
Resource: http://amp.pharm.mssm.edu/archs4

Genes (299):
ABCB4, ABCC8, ABT1, AC002398.9, AC002429.5, AC006116.20, AC013267.1, AC019181.3, AC024560.3, AC144530.1, ACTG1P18, ADNP2, ADPRS, AF146191.1, AGK, AKAP5, AL022067.1, AL365181.1, AMD1P4, ANKRD36BP2, ANKRD49, ANOS2P, ANXA7, ARF6, ARID5B,
ARK2N, ARPIN-AP3S2, ARSJ, ATG4A, ATP6V0E1, ATP6V1D, BLOC1S2, BLOC1S3, BMS1, BMS1P4, BRD10, BRIX1, BZW1, C1orf56, C1QTNF9, C6orf62, CACUL1, CADPS, CALHM1, CALM2, CAPZA2, CARD17P, CASP2, CCND2, CDC123,
CDC73, CDCP1, CEP15, CHD1L, CNBP, CNOT9, COPB1, COPS4, COQ10B, COX7A2L, CPPED1, CSNK1A1, CTC-281F24.5, CTD-2192J16.20, CTD-2540L5.9, CTNNBL1, DCAF10, DCLRE1C, DCP1A, DDIT3, DDX5, DET1, DNTTIP2, DUSP11, DUSP12,
DUSP18, EEF1A1P4, EFL1P1, EIF1, EIF1AD, EIF2A, EIF2S1, EIF4EP1, ELAPOR1, ELOA, ELP1, EPS15P1, ERCC8, EXOSC10, EXOSC7, FBXO34, FER, FFAR1, FNIP1, FREM3, FRG1JP, FUT8, GAS2, GDF5-AS1, GGPS1,
GHITM, GNAI3, GOLGA7, GOLGA8M, GPATCH2, GPBP1, GPR18, GSTM3, GTF2H1, HBP1, HBS1L, HCRTR1, HLA-L, HLF, HMGB1P41, HMGN2P41, HNRNPKP4, HSPE1-MOB4, IFT20, IFT38, IFT70B, IGSF22, ILF2, IMPA1P1, INMT-MINDY4,
INO80D, INSL6, INTS12, INTS6L, IST1, IZUMO2, JKAMP, KCTD18, KIAA0232, KIAA0586, KLKP1, KRT18P15, LARP4, LDHAL6CP, LETM1P2, LIN7C, LINC00674, LLPH, LSG1, LSM12, MAP3K13, MAP7D3, MAPK1IP1L, MED30, METTL15,
METTL23, MGAT4EP, MKI67P1, MKRN3, MMADHC, MORF4L1, MTND5P14, NBR2, NDE1P2, NDUFV2P1, NHLRC2, NPM1P25, NYAP2, OCLN, OFD1P7Y, OSTF1, PAPSS1, PARGP1, PDK3, PDK4, PDRG1, PDZD11, PER2, PITRM1, PMPCB,
POLR3C, PON2, PPIL4, PPY, PPY2P, PRICKLE3, PRIM2, PSMA1, PXMP4, PYHIN1, QRICH1, R3HDML, RADX, RAE1, RAMACL, RARRES2P4, RBM4B, RBMS1P1, REDIC1, RFFL, RNF14, RO60, RP1-130H16.18, RP1-272E8.1, RP11-104G3.7,
RP11-201O14.2, RP11-203I2.2, RP11-241F15.3, RP11-266L9.1, RP11-268I9.1, RP11-288G3.4, RP11-386G11.11, RP11-392E22.5, RP11-460G11.2, RP11-500M8.7, RP11-566K19.12, RP11-58C22.1, RP11-611O2.3, RP11-632K20.7, RP11-640M9.4, RP4-635E18.9, RP5-1021I20.4, RP5-1047A19.6, RPL23AP45, RPL30P13, RPL7P41, RPS3P6, RPSAP13, RRM1, RXYLT1,
SAP18, SAR1A, SBNO1, SCG2, SEC23B, SELENOT, SEPTIN14P19, SERTAD3, SETMAR, SGCE, SGMS1, SHOC2, SIGLEC11, SLC22A11, SLC2A3P2, SLC35B1, SLITRK6, SLX4IP, SMG1P4, SNW1, SNX30, SPMIP2, SRPRB, SRSF3, SUPT20HL2,
SWI5, SYNJ2BP-COX16, SYT16, TAF1L, TANK, TASP1, TEFM, TEX30, THAP12P9, THRAP3, THUMPD1, TIPRL, TMA16P1, TMEM106C, TMEM11, TMEM179B, TMEM209, TMEM256P2, TMEM50B, TMEM87A, TNPO1P1, TPI1, TRAJ23, TRIM5, TTC5,
UBR7, UNC50, USP32P2, USP9YP3, UTY, VPS26C, VPS35, VWA5A, WASHC2EP, XX-CR54.1, XXCOS-LUCA11.5, ZCCHC7, ZNF101, ZNF175, ZNF182, ZNF184, ZNF28, ZNF350, ZNF486, ZNF529, ZNF548, ZNF716, ZNF725P, ZRANB3
